Organism: Gallus gallus
Source: Gene Ontology annotations
Aspect: biological process
Evidence codes: IBA biological aspect of ancestor; IEA electronic annotation

Genes annotated directly (1):
- CLNK (cytokine dependent hematopoietic cell linker): involved in, IBA; IEA

Genes annotated directly: involved in, IEA (5):
- KIT (KIT proto-oncogene, receptor tyrosine kinase)
- CHGA (chromogranin A)
- GRP (gastrin releasing peptide)
- NR4A3 (nuclear receptor subfamily 4 group A member 3)
- GNAI1 (G protein subunit alpha i1)

Further genes annotated to more specific terms (1):
SLC18A2

GO term: mast cell degranulation
The regulated exocytosis of secretory granules containing preformed mediators such as histamine, serotonin, and neutral proteases by a mast cell.
Identifier: GO:0043303
Synonyms: mast cell granule exocytosis
Parent terms: is a lysosome localization; is a leukocyte degranulation; is a establishment of organelle localization; part of mast cell activation involved in immune response; part of mast cell mediated immunity
Child terms with annotated genes: serotonin secretion by mast cell (1); histamine secretion by mast cell (1)
